Organism: Rattus norvegicus
Source: Gene Ontology annotations
Aspect: biological process
Evidence codes: ISO sequence orthology

Genes annotated directly (1):
- Gabrb3 (gamma-aminobutyric acid type A receptor subunit beta 3): acts upstream of or within, ISO

GO term: circadian sleep/wake cycle, REM sleep
A stage in the circadian sleep cycle during which dreams occur and the body undergoes marked changes including rapid eye movement, loss of reflexes, and increased pulse rate and brain activity.
Identifier: GO:0042747
Parent terms: is a circadian sleep/wake cycle process; part of circadian sleep/wake cycle, sleep
